# pyrimidine nucleotide transmembrane transporter activity (GO:0015218)

Organism: Homo sapiens
Source: miEAA, GO Annotations indirect mature

microRNAs (168):
hsa-miR-101-3p, hsa-miR-106a-5p, hsa-miR-106b-5p, hsa-miR-122-5p, hsa-miR-1234-3p, hsa-miR-124-3p, hsa-miR-1253, hsa-miR-1268a, hsa-miR-1268b, hsa-miR-1273h-3p, hsa-miR-1289, hsa-miR-129-5p, hsa-miR-1297, hsa-miR-1304-3p, hsa-miR-1304-5p, hsa-miR-134-3p, hsa-miR-143-3p, hsa-miR-143-5p, hsa-miR-154-5p, hsa-miR-17-5p, hsa-miR-186-3p, hsa-miR-187-5p, hsa-miR-193b-3p, hsa-miR-1976, hsa-miR-20a-5p,
hsa-miR-20b-5p, hsa-miR-2116-5p, hsa-miR-218-5p, hsa-miR-22-5p, hsa-miR-221-3p, hsa-miR-222-3p, hsa-miR-2276-3p, hsa-miR-25-3p, hsa-miR-26a-5p, hsa-miR-26b-3p, hsa-miR-26b-5p, hsa-miR-302a-3p, hsa-miR-302b-3p, hsa-miR-302c-3p, hsa-miR-302d-3p, hsa-miR-302e, hsa-miR-3115, hsa-miR-3134, hsa-miR-3135b, hsa-miR-3136-3p, hsa-miR-3146, hsa-miR-3148, hsa-miR-3153, hsa-miR-3162-5p, hsa-miR-3198,
hsa-miR-3199, hsa-miR-32-5p, hsa-miR-3200-5p, hsa-miR-363-3p, hsa-miR-3650, hsa-miR-3652, hsa-miR-365a-5p, hsa-miR-365b-5p, hsa-miR-367-3p, hsa-miR-3678-3p, hsa-miR-372-3p, hsa-miR-373-3p, hsa-miR-377-5p, hsa-miR-4279, hsa-miR-4294, hsa-miR-4302, hsa-miR-4309, hsa-miR-4326, hsa-miR-4426, hsa-miR-4430, hsa-miR-4433a-3p, hsa-miR-4434, hsa-miR-4465, hsa-miR-4480, hsa-miR-4485-5p,
hsa-miR-4506, hsa-miR-4516, hsa-miR-4531, hsa-miR-4534, hsa-miR-4639-3p, hsa-miR-4647, hsa-miR-4662b, hsa-miR-4668-5p, hsa-miR-4677-5p, hsa-miR-4682, hsa-miR-4708-5p, hsa-miR-4722-3p, hsa-miR-4731-5p, hsa-miR-4740-3p, hsa-miR-4753-5p, hsa-miR-4770, hsa-miR-4803, hsa-miR-5001-3p, hsa-miR-504-3p, hsa-miR-5089-5p, hsa-miR-5094, hsa-miR-512-3p, hsa-miR-5197-3p, hsa-miR-519d-3p, hsa-miR-520a-3p,
hsa-miR-520b-3p, hsa-miR-520c-3p, hsa-miR-520d-3p, hsa-miR-520e-3p, hsa-miR-520g-3p, hsa-miR-520h, hsa-miR-526b-3p, hsa-miR-548az-5p, hsa-miR-548c-3p, hsa-miR-548n, hsa-miR-548t-5p, hsa-miR-548v, hsa-miR-5584-5p, hsa-miR-5589-5p, hsa-miR-569, hsa-miR-5690, hsa-miR-5692a, hsa-miR-5693, hsa-miR-5697, hsa-miR-5698, hsa-miR-5703, hsa-miR-577, hsa-miR-580-3p, hsa-miR-582-5p, hsa-miR-6086,
hsa-miR-6088, hsa-miR-610, hsa-miR-619-5p, hsa-miR-636, hsa-miR-6499-3p, hsa-miR-6500-3p, hsa-miR-6506-5p, hsa-miR-6514-5p, hsa-miR-655-5p, hsa-miR-663b, hsa-miR-665, hsa-miR-6716-5p, hsa-miR-6727-3p, hsa-miR-6733-3p, hsa-miR-6733-5p, hsa-miR-6736-3p, hsa-miR-6739-5p, hsa-miR-6741-5p, hsa-miR-6747-3p, hsa-miR-6750-5p, hsa-miR-6768-3p, hsa-miR-6778-3p, hsa-miR-6787-3p, hsa-miR-6789-3p, hsa-miR-6794-3p,
hsa-miR-6822-5p, hsa-miR-6840-3p, hsa-miR-6890-3p, hsa-miR-7107-5p, hsa-miR-7108-5p, hsa-miR-7114-5p, hsa-miR-7155-3p, hsa-miR-7855-5p, hsa-miR-8052, hsa-miR-8055, hsa-miR-8066, hsa-miR-8082, hsa-miR-9-3p, hsa-miR-92a-3p, hsa-miR-92b-3p, hsa-miR-93-5p, hsa-miR-943, hsa-miR-9500
